Organism: Homo sapiens
Source: Enrichr library Azimuth Cell Types 2021
Set type: marker genes of a cell type
Resource: https://azimuth.hubmapconsortium.org/

Genes (10):
CD79A, DERL3, IGHA1, ITM2C, JCHAIN, MZB1, POU2AF1, TNFRSF17, TXNDC11, TXNDC5

Set: Plasma Cell CL0000786
